Pathway: G1 phase pathway
Species: Homo sapiens
Database: Rat Genome Database Pathway Ontology annotations
Description: The series of events underlying the progression of the early cell cycle into the G phase and under the control of D-type cyclins together with Cdk4 and Cdk6. The formation of the pre-initiation replication complex takes place during this phase.
Identifier: PW:0000087
Parent terms: part of cell cycle pathway, mitotic
Evidence codes: IEA electronic annotation

Genes annotated directly (3):
- E2F5 (E2F transcription factor 5): IEA
- CDK4 (cyclin dependent kinase 4): IEA
- CCND1 (cyclin D1): IEA
